Organism: Saccharomyces cerevisiae
Source: YeastEnrichr library GO Molecular Function 2018
Set type: genes annotated to a Gene Ontology molecular function

Genes (10):
AIM33 CBR1 DLD2 DLD3 MCR1 MET12 MET13 PGA3 PUT1 YHB1

Gene set: FAD binding (GO:0071949)
